Organism: Homo sapiens
Source: Harmonizome dataset CORUM Protein Complexes
Set type: protein complex
Association: protein-protein complex associations from curated complexes
Measurement: association by literature curation

Genes (7):
- SGCA (sarcoglycan alpha)
- SGCB (sarcoglycan beta)
- SGCD (sarcoglycan delta)
- SGCG (sarcoglycan gamma)
- SNTA1 (syntrophin alpha 1)
- SNTB1 (syntrophin beta 1)
- SSPN (sarcospan)

Gene set: Sarcoglycan-sarcospan-syntrophin-dystrobrevin complex
Link: http://mips.helmholtz-muenchen.de/genre/proj/corum/complexdetails.html?id=349
